# Kinome_3041

Organism: Homo sapiens
Source: DSigDB
Evidence: kinase inhibitor profiling, Roche panel

Targets (1):
- CSNK2A1 (casein kinase 2 alpha 1): Ki 5.01187 nM
